Obsessive compulsive behavior
Homo sapiens, DisGeNET, all sources

UMLS: C0600104
Class: Mental or Behavioral Dysfunction

Score 0.1 to 0.3 (65):
DRD2, FMR1, AFF2, TRRAP, BCR, CHD2, CLCN4, CRKL, TOR1A, ELN, GCH1, GTF2I, HCFC1, HDC, HIVEP1, HNRNPH2, LIMK1, KMT2A, OCRL, PAH, MAPK1, PTEN, RAD21, DPF2, RFC2,
SLC20A2, TBX1, TCF20, NKX2-1, TRIO, UBE2A, UBE3A, CLIP2, XK, ALMS1, SMC1A, PPM1D, SGCE, BAZ1B, SMC3, GTF2IRD1, SEMA3E, HDAC4, MED12, TLK2, POGZ, ADNP, CDK20, NIPBL, AUTS2,
TBL2, TTC19, PHIP, SETD5, SLC35C1, CHD7, HDAC8, PCDH19, KCTD17, EHMT1, PANK2, COASY, SLITRK1, IRAK1BP1, LAMA1

Score below 0.1, mostly text-mined (29):
SLC1A1, SLC6A4, DLGAP3, ACACA, GRK3, OPN1SW, CRH, CYP19A1, ESR1, AFF2, GRN, GRIN2B, GTS, KRT7, NUCB2, OPRK1, PER1, CFP, POMC, PRSS3, TAL1, TNF, BMS1, CYFIP1, NCSTN,
FOXP1, DISC1, SCLY, TUBGCP5
